combined oxidative phosphorylation deficiency 57
Drosophila melanogaster, Alliance of Genome Resources disease annotations

A combined oxidative phosphorylation deficiency that has material basis in compound heterozygous or homozygous mutation in the CRLS1 gene on chromosome 20p12.

Identifier: DOID:0070430
Synonyms: COXPD57
Parent terms: is a autosomal recessive disease; is a combined oxidative phosphorylation deficiency
Evidence codes: IEA electronic annotation

Associated genes (1):
- CLS (Cardiolipin synthase): implicated via orthology, IEA based on CRLS1 (Hsa)
